MEFLOQUINE
Homo sapiens, Probes & Drugs

Targets (7):
- ABCG2 (ATP binding cassette subfamily G member 2 (JR blood group)): biochemical pActivity 4.75
- ADORA1 (adenosine A1 receptor): biochemical pActivity 4.85
- ADORA2A (adenosine A2a receptor): biochemical pActivity 5.18
- AMPC: biochemical pActivity 5.8
- CYP2C19 (cytochrome P450 family 2 subfamily C member 19): biochemical pActivity 4.83
- CYP3A4 (cytochrome P450 family 3 subfamily A member 4): biochemical pActivity 4.72
- KCNH2 (potassium voltage-gated channel subfamily H member 2): cellular pActivity 5.58
